CDH19 (Homo sapiens): relations recorded in curated interaction databases

CDH19 interacts with C15orf39 (BioGRID) [PMID 28514442, 33961781]; CDH6 (HPRD) [PMID 10861224]; DDX11 (BioGRID) [PMID 28514442, 33961781]; FBXO45 (BioGRID) [PMID 28514442, 33961781]; H2BC12L (IntAct/BioGRID) [PMID 30021884]; H2BC18 (IntAct/BioGRID) [PMID 30021884]; KAT14 (BioGRID) [PMID 28514442, 33961781]; KIF14 (BioGRID) [PMID 31586073]; KLHDC3 (BioGRID) [PMID 28514442, 33961781]; L3MBTL2 (BioGRID) [PMID 28514442, 33961781]; MARK1 (BioGRID) [PMID 28514442, 33961781]; MARK2 (BioGRID) [PMID 28514442]; MARK3 (BioGRID) [PMID 28514442]; MBIP (BioGRID) [PMID 28514442, 33961781]; MGA (BioGRID) [PMID 28514442, 33961781]; MYCBP2 (BioGRID) [PMID 28514442, 33961781]; NCAPG (BioGRID) [PMID 28514442, 33961781]; PML (BioGRID) [PMID 28514442]; PUSL1 (BioGRID) [PMID 28514442, 33961781]; SETX (BioGRID) [PMID 28514442, 33961781]; TADA2A (BioGRID) [PMID 28514442, 33961781]; TADA3 (BioGRID) [PMID 28514442, 33961781]; TOP2A (BioGRID) [PMID 28514442]; TPP2 (BioGRID) [PMID 28514442, 33961781]; UBB (BioGRID) [PMID 28514442, 33961781].
CDH19 interacts with YEATS2 (BioGRID) [PMID 28514442, 33961781]; ZZZ3 (BioGRID) [PMID 28514442, 33961781].